Compound: doxycycline
Species: Homo sapiens
Database: DSigDB
Evidence: approved drug, PubChem bioassay activity

Targets (7):
- MMP8 (matrix metallopeptidase 8): IC50 31.0 uM
- MMP13 (matrix metallopeptidase 13): IC50 40.0 uM
- F2RL1 (F2R like trypsin receptor 1)
- MMP2 (matrix metallopeptidase 2): IC50 24.0 uM
- FEN1 (flap structure-specific endonuclease 1): Potency 23.7781 uM
- MMP3 (matrix metallopeptidase 3): IC50 25.0 uM
- SOD1 (superoxide dismutase 1)
